variegate porphyria
Homo sapiens, Alliance of Genome Resources disease annotations

An autosomal dominant porphyria that is due to a deficiency of protoporphyrinogen oxidase (EC 1.3.3.4) in the LIVER, the seventh enzyme in the 8-enzyme biosynthetic pathway of HEME. Clinical features include both neurological symptoms and cutaneous lesions. Patients excrete increased levels of porphyrin precursors, COPROPORPHYRINS and protoporphyrinogen.

Identifier: DOID:4346
Synonyms: homozygous variegate porphyria; porphyria, South African type; porphyria variegata; PPOX deficiency; PPOX-related condition; protocoproporphyria
Parent terms: is a acute porphyria; is a Hepatic Porphyrias
Evidence codes: IAGP association of genotype and phenotype; IEA electronic annotation

Associated genes (1):
- PPOX (protoporphyrinogen oxidase): implicated via orthology, IEA based on HEM14 (Sce), Ppox (Mmu), ppox (Dre) | implicated, IAGP
